# SIRT3 (sirtuin 3)

Organism: Homo sapiens
Source: ChIP-Atlas target genes
Method: ChIP-seq peaks within 1 kb of the transcription start site, averaged over public experiments; at most 1,000 genes are listed

Genes ranked by mean peak score (7):
MTRNR2L8, MTRNR2L2, RGPD2, RGPD1, SOD2, TFRC, GSTP1
